Organism: Homo sapiens
Source: Enrichr library Rummagene signatures
Set type: gene sets mined from supplementary tables of open-access papers
Resource: https://rummagene.com/

Labelled up (12):
COL11A1 CXCL10 CXCL13 FCRL3 FCRL5 GZMB GZMH GZMK JCHAIN MZB1 SLAMF7 SLC6A14

Set: PMC8963332-fonc-12-766016.nxml--Up-regulated
Study: PMC8963332
